Organism: Macaca mulatta
Source: Gene Ontology annotations
Aspect: biological process
Evidence codes: IBA biological aspect of ancestor; IEA electronic annotation; ISS sequence or structural similarity

Genes annotated directly (3):
- ANG (angiogenin): involved in, ISS
- GSN (gelsolin): involved in, IEA; ISS
- AIF1 (allograft inflammatory factor 1): involved in, IEA; ISS

Genes annotated directly: involved in, IEA (8):
- ARPC4 (actin related protein 2/3 complex subunit 4)
- CORO7 (coronin 7)
- LMOD2 (leiomodin 2)
- MSRB2 (methionine sulfoxide reductase B2)
- TTLL3 (tubulin tyrosine ligase like 3)
- VIL1 (villin 1)
- WAS (WASP actin nucleation promoting factor)
- WASL (WASP like actin nucleation promoting factor)

Genes annotated directly: involved in, IBA; IEA (5):
DIAPH3, TTC17, CATIP, ARPC2, COBL

Genes annotated directly: involved in, IBA (7):
DIAPH2, DEF6, FHDC1, FAM107A, DIAPH1, WASHC3, WASHC5

GO term: actin filament polymerization
Assembly of actin filaments by the addition of actin monomers to a filament.
Identifier: GO:0030041
Synonyms: actin polymerization
Parent terms: is a actin polymerization or depolymerization; is a protein polymerization
